Organism: Canis lupus familiaris
Source: Gene Ontology annotations
Aspect: biological process
Evidence codes: IEA electronic annotation

Genes annotated directly (1):
- TERT (telomerase reverse transcriptase): involved in, IEA

GO term: positive regulation of hair cycle
Any process that activates or increases the frequency, rate or extent of the cyclical phases of growth (anagen), regression (catagen), quiescence (telogen), and shedding (exogen) in the life of a hair.
Identifier: GO:0042635
Synonyms: up regulation of hair cycle; up-regulation of hair cycle; upregulation of hair cycle
Parent terms: is a regulation of hair cycle; is a positive regulation of multicellular organismal process
Regulates: positively regulates hair cycle
